# hsa-miR-302a-5p

Organism: Homo sapiens
Source: DIANA-TarBase v9

Targets supported by HITS-CLIP (23):
ACSL3, BABAM2, BIRC6, DSEL, EXOC2, HNRNPF, HYOU1, IGF1R, MRPL33, MSL1, MTPN, MYO9B, NPLOC4, OSBPL11, PHIP, POLR2H, SOWAHC, THBS1, TSC22D2, TSC22D3, UGCG, YTHDF3, ZNF24

Targets supported by PAR-CLIP (19):
- TMEM245 (transmembrane protein 245)
- HDAC3 (histone deacetylase 3)
- PABPC1 (poly(A) binding protein cytoplasmic 1)
- SLC4A7 (solute carrier family 4 member 7)
- PPP6R3 (protein phosphatase 6 regulatory subunit 3)
- USP9X (ubiquitin specific peptidase 9 X-linked)
- SEPTIN2 (septin 2)
- PLS3 (plastin 3)
- GADD45A (growth arrest and DNA damage inducible alpha)
- CLTC (clathrin heavy chain)
- TRIM71 (tripartite motif containing 71)
- OSER1 (oxidative stress responsive serine rich 1)
- IGF2BP2 (insulin like growth factor 2 mRNA binding protein 2)
- PRDX4 (peroxiredoxin 4)
- GNA13 (G protein subunit alpha 13)
- SRSF10 (serine and arginine rich splicing factor 10)
- NRIP1 (nuclear receptor interacting protein 1)
- YIPF4 (Yip1 domain family member 4)
- DDX3X (DEAD-box helicase 3 X-linked)
